# creatine metabolic process

Organism: Mus musculus
Source: Gene Ontology annotations
Aspect: biological process
Evidence codes: IDA direct assay; ISO sequence orthology

The chemical reactions and pathways involving creatine (N-(aminoiminomethyl)-N-methylglycine), a compound synthesized from the amino acids arginine, glycine, and methionine that occurs in muscle.

Genes annotated directly (2):
- Fkrp (fukutin related protein): acts upstream of or within, IDA PMID:23817215
- Gatm (glycine amidinotransferase (L-arginine:glycine amidinotransferase)): involved in, ISO

Further genes annotated to more specific terms (1):
- Gamt (guanidinoacetate methyltransferase)

Identifier: GO:0006600
Synonyms: creatine metabolism
Parent terms: is a modified amino acid metabolic process; is a monocarboxylic acid metabolic process
Child terms with annotated genes: creatine biosynthetic process (2)
